disuse amblyopia
Homo sapiens, Harmonizome dataset DISEASES Text-mining Gene-Disease Association Evidence Scores

Set type: disease
Association: gene-disease associations from automated text-mining of biomedical literature
Measurement: association by text-mining

Genes (9):
DDT, CSAD, SDCBP, PTCH1, GRM1, CADM1, DPT, ATP7B, FOS
